# mmu-miR-467h

Organism: Mus musculus
Source: DIANA-TarBase v9

Targets supported by HITS-CLIP (153):
Atp11a, Mbtd1, Cbr4, Slc7a6, Pag1, Brwd1, Hdac4, Igf1r, Alcam, Tmem127, Clcn3, Rbms1, Gspt1, Svil, Nup88, Cep55, Rpa2, Polk, Snrnp200, C87436, Nfe2l1, Apex1, Ddx5, Creb3l2, Birc6,
Zfp367, Rfx3, Fnip1, Tfrc, Smurf2, Ifrd1, Tbl1xr1, Nab2, Ppp6c, Gsk3b, Ankrd17, Ino80d, Ep300, Prkar1a, Lcor, Esf1, Agfg1, Ddx17, Cwc22, Mef2a, Ptpn12, Ubqln1, Nf1, Ddx3y, Pan3,
Slc17a6, Ubp1, Rif1, Add3, Ssh2, Zmym2, Bmpr1a, Baz2b, Uhrf2, Cluh, Clic1, Itm2a, Sec63, Brd10, Fancm, Exosc8, Klhdc2, Hectd2, Hipk3, Fam133b, Pnrc1, Topors, Ogt, Zfp395, Cep295,
Kmt2c, Kpna4, Rasa1, Jmy, Kif15, Fhip2a, Exoc5, Selenop, Mbnl1, Grina, Chmp1b2, Eif5, Hnrnpu, Usp42, Sun1, Sec62, Vps54, Atp2b1, Vps11, Zbtb34, Mettl14, Dnah8, Cip2a, Calcrl, Hook1,
Copg2, Raph1, Dnmt3a, Ppp1r16b, Sec24a, Snx5, Tfg, Dip2c, Ranbp1, Zfc3h1, Vdac1, Usp14, Skil, Traf7, Ppm1a, Cog5, Pitpnb, Fli1, Stx7, Ndufaf5, Gfpt1, Tti1, Rbbp6, Supt7l, Gosr1,
Htt, Gabpa, Ctnnb1, Mzt1, Phactr4, Mindy2, Mga, Prmt9, Pwp1, Cdc27, Cnot1, Hnrnpll, Pten, Unc13a, Ppp2r2a, Zbtb18, Qki, Aebp2, Sf3b3, Top2a, U2surp, Ccnl1, Ccdc186, Atp5mj, Sap30,
Dock11, Spry4, Zfp871
